Organism: Caenorhabditis elegans
Source: Gene Ontology annotations
Aspect: biological process
Further genes annotated only to more specific terms: 438
Evidence codes: IBA biological aspect of ancestor; IDA direct assay; IEA electronic annotation; IMP mutant phenotype

Genes annotated directly (12):
- akt-1 (Serine/threonine-protein kinase akt-1): involved in, IBA; IEA
- pmk-1 (Mitogen-activated protein kinase pmk-1): involved in, IDA PMID:11703092; IBA
- daf-16 (Forkhead box protein O): involved in, IMP PMID:12750521
- crh-1 (CREB homolog crh-1): involved in, IDA PMID:12231504
- fem-2 (Protein phosphatase fem-2): involved in, IDA PMID:11559703
- rei-2 (Guanine nucleotide exchange factor rei-2): involved in, IEA; IBA
- kqt-1 (Potassium voltage-gated channel subfamily KQT member 5): involved in, IDA PMID:15797864
- dkf-2 (Serine/threonine-protein kinase dkf-2): involved in, IMP PMID:19371715; IBA
- gck-2 (Mitogen-activated protein kinase kinase kinase kinase): involved in, IBA; IEA
- pmk-2 (Mitogen-activated protein kinase pmk-2;mitogen-activated protein kinase): involved in, IDA PMID:11703092; IBA
- sma-5 (Mitogen-activated protein kinase sma-5;Protein kinase domain-containing protein): involved in, IMP PMID:15944183; IBA
- rei-1 (Guanine nucleotide exchange factor rei-1): involved in, IEA; IBA

Genes annotated directly: involved in, IEA (72):
acy-1, acy-2, acy-3, acy-4, C06C3.3, C56E6.4, daf-11, depd-5, dlk-1, dsh-1, dsh-2, eat-16, egl-10, egl-8, epac-1, F27C1.11, F27C1.13, F39B2.5, gcy-1, gcy-11, gcy-12, gcy-13, gcy-14, gcy-15, gcy-17,
gcy-18, gcy-19, gcy-20, gcy-21, gcy-22, gcy-23, gcy-25, gcy-27, gcy-28, gcy-29, gcy-3, gcy-31, gcy-32, gcy-33, gcy-34, gcy-35, gcy-36, gcy-37, gcy-4, gcy-5, gcy-6, gcy-7, gcy-8, gcy-9, gtnt-47,
hum-7, let-99, M60.7, mig-5, mtk-1, odr-1, osg-1, plc-1, plc-2, plc-3, plc-4, pld-1, pll-1, rbx-2, rpi-1, rskn-1, rskn-2, uig-1, vav-1, W07G1.1, Y45F10A.7, zyg-8

Genes annotated directly: involved in, IBA (68):
F09C12.2, K11H12.9, mnk-1, C04G2.10, nimk-1, mig-10, gck-3, pkc-1, M03C11.1, pak-2, hasp-2, pkc-3, F21F3.2, mpk-2, soc-2, szy-2, F59E12.15, Y42G9A.3, hpo-11, pkn-1, sgk-1, C06E4.5, Y106G6D.4, W04B5.5, F52B5.2,
mak-2, tlk-1, C55C3.8, wnk-1, dgk-1, Y106G6E.1, lrch-1, tpa-1, kin-29, dkf-1, pak-1, dgk-5, pik-1, mpk-1, C56G2.5, kin-4, VY10G11R.1, pkc-2, par-1, ZK177.2, sax-1, dyf-5, dgk-3, gskl-2, Y48B6A.10,
mak-1, C26E6.1, akt-2, dapk-1, max-2, rsu-1, hmg-12, mapk-15, phlp-2, gck-4, Y73B6A.1, pdk-1, hasp-1, lit-1, dgk-2, dgk-4, gck-1, pmk-3

GO term: intracellular signal transduction
The process in which a signal is passed on to downstream components within the cell, which become activated themselves to further propagate the signal and finally trigger a change in the function or state of the cell.
Identifier: GO:0035556
Parent terms: is a signal transduction
Child terms with annotated genes: cell cycle checkpoint signaling (46); ER-nucleus signaling pathway (31); osmosensory signaling pathway (1); intracellular receptor signaling pathway (67); endoplasmic reticulum unfolded protein response (177); stress-activated protein kinase signaling cascade (1); TOR signaling (14); hippo signaling (7); signal transduction in response to DNA damage (31); phosphatidylinositol-mediated signaling (10); signal transduction by p53 class mediator (7); intrinsic apoptotic signaling pathway (15); intracellular signaling cassette (158)
